# SLC38A5

Organism: Homo sapiens
Source: miEAA, miRTarBase mature

microRNAs (31):
hsa-miR-4778-3p, hsa-miR-1281, hsa-miR-660-3p, hsa-miR-6855-5p, hsa-miR-3170, hsa-miR-6792-3p, hsa-miR-3176, hsa-miR-6875-3p, hsa-miR-492, hsa-miR-16-5p, hsa-miR-3661, hsa-miR-3922-3p, hsa-miR-6878-3p, hsa-miR-155-5p, hsa-miR-6749-3p, hsa-miR-193b-5p, hsa-miR-124-3p, hsa-miR-6829-3p, hsa-miR-6791-3p, hsa-let-7b-5p, hsa-miR-4691-5p, hsa-miR-4757-5p, hsa-miR-6890-5p, hsa-miR-30a-5p, hsa-miR-877-3p,
hsa-miR-631, hsa-miR-5193, hsa-miR-6744-3p, hsa-miR-6881-3p, hsa-miR-2116-3p, hsa-miR-4733-3p
